Organism: Danio rerio
Source: Gene Ontology annotations
Aspect: biological process
Evidence codes: IBA biological aspect of ancestor; IGI genetic interaction; IMP mutant phenotype

Genes annotated directly (5):
- cavin4a (caveolae associated protein 4a): acts upstream of or within, IGI with cavin4b PMID:34633413; IMP PMID:34633413
- dysf (dysferlin, limb girdle muscular dystrophy 2B (autosomal recessive)): involved in, IBA
- myofl (myoferlin like): involved in, IBA
- stac3 (SH3 and cysteine rich domain 3): acts upstream of or within, IMP PMID:28003463
- tcap (titin-cap (telethonin)): acts upstream of or within, IMP PMID:19679566

GO term: T-tubule organization
A process that is carried out at the cellular level that results in the assembly, arrangement of constituent parts, or disassembly of the T-tubule. A T-tubule is an invagination of the plasma membrane of a muscle cell that extends inward from the cell surface around each myofibril.
Identifier: GO:0033292
Synonyms: T-tubule organisation; transverse tubule organization
Parent terms: is a membrane organization; part of plasma membrane organization; part of muscle cell development
